Relations of Homo sapiens MRPL43 in MSigDB transcription factor motif sets, through Pathway Commons

MRPL43 has its expression controlled by ELK1; HNF1A; SP1.